# male germ-line stem cell asymmetric division

Organism: Rattus norvegicus
Source: Gene Ontology annotations
Aspect: biological process
Evidence codes: IEA electronic annotation; IMP mutant phenotype; ISO sequence orthology

The self-renewing division of a germline stem cell in the male gonad, to produce a daughter stem cell and a daughter germ cell, which will divide to form the male gametes.

Genes annotated directly (3):
- Etv5 (ETS variant transcription factor 5): involved in, IMP PMID:19339709
- Ing2 (inhibitor of growth family, member 2): involved in, ISO
- Stra8 (stimulated by retinoic acid 8): involved in, IEA; ISO

Identifier: GO:0048133
Synonyms: male germ-line stem cell renewal
Parent terms: is a germline stem cell asymmetric division; part of spermatogenesis
